Organism: Rattus norvegicus
Source: Reactome, Enrichment Map gene sets
Note: members projected from human orthologs

Genes (4):
- Fstl3 (follistatin like 3)
- Inhbb (inhibin subunit beta B)
- Fst (follistatin)
- Inhba (inhibin subunit beta A)

Pathway: Antagonism of Activin by Follistatin
Identifier: R-RNO-2473224.1
